Organism: Homo sapiens
Source: GeneSigDB
Tissue: Viral
Study organism: Human
Platform: Custom cDNA Array
Source paper: PMID 19120899, Table2a1

Genes (8):
- JAK1 (Janus kinase 1)
- CSK (C-terminal Src kinase)
- KMO (kynurenine 3-monooxygenase)
- BDNF (brain derived neurotrophic factor)
- EBF3 (EBF transcription factor 3)
- MME (membrane metalloendopeptidase)
- CREB3L4 (cAMP responsive element binding protein 3 like 4)
- ST3GAL6 (ST3 beta-galactoside alpha-2,3-sialyltransferase 6)

Signature: Viral_Mimori08_10genes
Table 2a Identification of upregulated genes in apoptotic esophageal cancer cells compared with non-apoptotic cells ?GenBank accession number. ?Average of four experiments (repeated experiments and duplicated genes in a chip) for each gene in Ad-FHIT is normalized by that in Ad-LacZ control. Expression ratio is calculated by TE4:TE2.
